absent basioccipital bone
Mus musculus, Mouse Genome Informatics, Mammalian Phenotype annotations of single-gene genotypes

absence of the basilar process of the occipital bone in the base of the cranium, frequently forming a direct part of the occipital in the adult, but usually distinct in the young

Identifier: MP:0009609
Parent terms: is a abnormal basioccipital bone morphology

Genes whose perturbation gives this phenotype (3):
- Dyrk2 (dual-specificity tyrosine phosphorylation regulated kinase 2): Dyrk2<tm1.1Kyos>/Dyrk2<tm1.1Kyos> PMID:32758357
- Nkx3-2 (NK3 homeobox 2): Nkx3-2<tm1(cre)Wez>/Nkx3-2<tm1(cre)Wez> PMID:19208343
- Pgap1 (post-GPI attachment to proteins 1): Pgap1<m1Nisw>/Pgap1<m1Nisw> PMID:23213481
